Set: SW780
Species: Homo sapiens
Database: Harmonizome dataset CCLE Cell Line Gene Mutation Profiles
Description: disease: transitional cell carcinoma (Cell Line Ontology, CLO_0009199)
Set type: cell line
Association: gene-cell line associations by mutation of gene in cell line
Measurement: gene mutation by hybrid capture sequencing

Genes (99):
- AAK1 (AP2 associated kinase 1)
- ADAM17 (ADAM metallopeptidase domain 17)
- ADAM28 (ADAM metallopeptidase domain 28)
- ADAM32 (ADAM metallopeptidase domain 32)
- ADGRG4 (adhesion G protein-coupled receptor G4)
- AFF3 (ALF transcription elongation factor 3)
- AKAP12 (A-kinase anchoring protein 12)
- ALPK1 (alpha kinase 1)
- ASPH (aspartate beta-hydroxylase)
- BCR (BCR activator of RhoGEF and GTPase)
- BIRC5 (baculoviral IAP repeat containing 5)
- BTG1 (BTG anti-proliferation factor 1)
- CDH1 (cadherin 1)
- CHD1 (chromodomain helicase DNA binding protein 1)
- CHRNB4 (cholinergic receptor nicotinic beta 4 subunit)
- CLTCL1 (clathrin heavy chain like 1)
- COQ8A (coenzyme Q8A)
- CREB3L2 (cAMP responsive element binding protein 3 like 2)
- CREBBP (CREB binding lysine acetyltransferase)
- CRKL (CRK like proto-oncogene, adaptor protein)
- CTBP2 (C-terminal binding protein 2)
- DACH1 (dachshund family transcription factor 1)
- DDX1 (DEAD-box helicase 1)
- DFFA (DNA fragmentation factor subunit alpha)
- DNAH8 (dynein axonemal heavy chain 8)
- DYRK2 (dual specificity tyrosine phosphorylation regulated kinase 2)
- EIF4E (eukaryotic translation initiation factor 4E)
- EP300 (EP300 lysine acetyltransferase)
- EPHA5 (EPH receptor A5)
- EPHA6 (EPH receptor A6)
- EPHB4 (EPH receptor B4)
- EPS15 (epidermal growth factor receptor pathway substrate 15)
- ETV1 (ETS variant transcription factor 1)
- FGFR3 (fibroblast growth factor receptor 3)
- FLI1 (Fli-1 proto-oncogene, ETS transcription factor)
- FN1 (fibronectin 1)
- GRIA3 (glutamate ionotropic receptor AMPA type subunit 3)
- GUCY2C (guanylate cyclase 2C)
- HDAC2 (histone deacetylase 2)
- HDAC3 (histone deacetylase 3)
- HIF1A (hypoxia inducible factor 1 subunit alpha)
- IGF1R (insulin like growth factor 1 receptor)
- IL6ST (interleukin 6 cytokine family signal transducer)
- ILK (integrin linked kinase)
- JUND (JunD proto-oncogene, AP-1 transcription factor subunit)
- KLK7 (kallikrein related peptidase 7)
- LRP1 (LDL receptor related protein 1)
- LRP1B (LDL receptor related protein 1B)
- LRRC7 (leucine rich repeat containing 7)
- MALT1 (MALT1 paracaspase)
- MAML2 (mastermind like transcriptional coactivator 2)
- MAML3 (mastermind like transcriptional coactivator 3)
- MAP3K1 (mitogen-activated protein kinase kinase kinase 1)
- MAP3K14 (mitogen-activated protein kinase kinase kinase 14)
- MAP3K2 (mitogen-activated protein kinase kinase kinase 2)
- MAP3K4 (mitogen-activated protein kinase kinase kinase 4)
- MAPK7 (mitogen-activated protein kinase 7)
- MAPKBP1 (mitogen-activated protein kinase binding protein 1)
- MECOM (MDS1 and EVI1 complex locus)
- MSH3 (mutS homolog 3)
- NAV3 (neuron navigator 3)
- NCAM1 (neural cell adhesion molecule 1)
- NFIA (nuclear factor I A)
- NIN (ninein)
- NPM1 (nucleophosmin 1)
- NPR1 (natriuretic peptide receptor 1)
- NR1H2 (nuclear receptor subfamily 1 group H member 2)
- PAK6 (p21 (RAC1) activated kinase 6)
- PAX3 (paired box 3)
- PAX5 (paired box 5)
- PCM1 (pericentriolar material 1)
- PDE4DIP (phosphodiesterase 4D interacting protein)
- PDK4 (pyruvate dehydrogenase kinase 4)
- PDZRN4 (PDZ domain containing ring finger 4)
- PGGT1B (protein geranylgeranyltransferase type I subunit beta)
- PIK3C2G (phosphatidylinositol-4-phosphate 3-kinase catalytic subunit type 2 gamma)
- PLCG2 (phospholipase C gamma 2)
- PLK1 (polo like kinase 1)
- PORCN (porcupine O-acyltransferase)
- PRKD3 (protein kinase D3)
- PRKDC (protein kinase, DNA-activated, catalytic subunit)
- PTPRT (protein tyrosine phosphatase receptor type T)
- RBPJ (recombination signal binding protein for immunoglobulin kappa J region)
- RECQL4 (RecQ like helicase 4)
- RHOH (ras homolog family member H)
- RPS6KA5 (ribosomal protein S6 kinase A5)
- RPS6KL1 (ribosomal protein S6 kinase like 1)
- SEPTIN9 (septin 9)
- SERPINB4 (serpin family B member 4)
- SLC6A8 (solute carrier family 6 member 8)
- STK31 (serine/threonine kinase 31)
- SULF1 (sulfatase 1)
- TMEM123 (transmembrane protein 123)
- TRPS1 (transcriptional repressor GATA binding 1)
- TTN (titin)
- VEGFC (vascular endothelial growth factor C)
- WNK1 (WNK lysine deficient protein kinase 1)
- WT1 (WT1 transcription factor)
- ZNF423 (zinc finger protein 423)
